ZNF280A (zinc finger protein 280A)
Homo sapiens, ChEA3 tissue library, lymphatic

Content: genes co-expressed with the factor in samples of this tissue

Co-expressed genes (300):
LRP2, MYO5B, PCDHA11, MUC16, CPA6, NUS1P2, CXCL17, PDZK1IP1, ABCA12, SLC6A5, MUC4, BASP1P1, WFDC2, GJB3, APOL1, CHAT, VTCN1, PPP1R1B, CAPN13, PGLYRP3, TMPRSS4, AQP5, AC069513.1, OR11L1, GRB7,
SLPI, LCN2, SMIM22, LYZL1, PCDHB8, RAB25, SLCO1B7, CEACAM5, CEACAM7, MS4A12, IGFL1P1, SERPINB3, CEACAM6, PLA2G3, BPIFA1, LYPD2, FOXR1, PLEKHS1, ERBB2, MUC1, IBSP, FER1L6, TSPAN1, SLC6A14, SERPINB4,
SCGB1A1, FTH1P5, PI3, CRHR1, CIMIP1, S100A2, GPRC5A, SCEL, RP11-312A15.1, HOXB9, RCC2P6, CTD-2571E19.3, SERPINA12, RBMY1A3P, TBXT, MS4A13, KLK8, PGAP3, MMP11, LYPD6B, CLDN10, MSLN, MIEN1, APOBEC1, AC006262.11,
SLC44A4, KRT4, ABCA13, PAK6, GMNC, ROS1, SLC34A2, RGS21, AC098592.7, RP11-191A15.1, RP11-507K12.1, SH3RF2, POU2AF2, CTD-2557P19.4, KRT19, EPHB3, XDH, LIPI, KRTAP3-2, TRBV29OR9-2, PCDHAC1, MYBPC1, RP5-926E3.1, EPS8L1, PGLYRP4,
ANKRD34B, RP11-424M22.1, RSPO4, SERPINA9, MTCO1P12, IGHVII-60-1, RSPH1, DUSP29, BCL2L1, HIRAP1, RP11-1053O12.1, MUC20, PCDHAC2, GCNT3, PROM1, UPK2, MYBPH, RP11-433C9.3, NKX6-3, PLPP4, CYP2S1, SGPP2, DNM1P34, HS6ST3, KLHDC7B,
RP3-389A20.5, EYA2, OR52B2, LEMD1, SERPINB11, SIX4, KPNA7, NLRP2, PIGR, ST6GALNAC1, RP11-49G2.4, FGFR2, AGR3, LAMB3, RP11-303G3.9, DLX3, AOC1, SCGB2A1, CTB-95D12.1, CCDC140, AC010141.8, NXPH4, RARRES1, SERPINB5, CLDN3,
GCNT1P3, KRT12, GALNT14, LINC03040, RPL32P9, ST14, CALB1, FAT2, GJB5, TRIM29, FCRLB, HDAC1P2, PCDHGC4, IFI27, FAM194C, PIK3R3, HM13, REM1, MCIDAS, RP11-428P16.2, CP, ATP6V1B1, RP11-228G3.1, LRRC15, FGD6,
NEUROG2, STK35, C6orf132, NMU, KLF5, HAPLN1, SLC28A3, OR8H2, PXDNL, A2ML1, ALDH7A1P1, COL11A1, RPS6P23, OR1D2, RP11-48O20.5, GPR20, VCX, SLC5A1, CTAGE3P, CCDC85A, ATP6V0A4, CST9, OR11H2, RP11-359P18.1, NHS,
RBMY2HP, CDH16, EI24P4, LSAMP, SH3GL2, C19orf33, PAX8, SPANXB1, LYPD3, KRT23, YBX1P7, AC005033.6, CLIC6, RP11-306K13.1, OR9A4, PDHA2, MECOM, HDAC1P1, CDH12, PRKCI, OR56A4, TRIM2, IGHD3-16, OR1S2, DEFB117,
SLC8A3, OR52L1, PTPRU, EPCAM, RP11-486O13.5, PPP1R14C, FTH1, GNAS, ARHGAP32, CTD-2114J12.1, TMEM97P2, C6orf118, OR10G3, CFTR, MTCO2P12, EPHX3, CHRNA1, MMP3, MARCO, KLK5, C4orf51, ARSH, DRD2, CAMK2B, SERTAD4,
IQCJ, PRR15, HIGD1AP10, OR10J3, POM121L2, STARD3, LAPTM4B, GNG13, RNF183, WFDC6, RAD17P1, CMYA5, GOLGA6A, PRAME, SPRED2, MTNR1A, GARIN3, MALL, AC135999.2, PNMT, KRTAP3-3, SH2D4A, ALK, CBX3P6, OR8U3,
WNT2, OR7E116P, ADGRF1, SALL4P7, CEND1, TAAR5, OR14C36, ALDH3B2, OR2A12, RP11-112L18.1, RP11-296E7.1, COL6A5, E2F6P4, OR4C6, CYP2A13, AC013410.2, DNAI1, OR51A2, RASGRF1, SIX1, OR52I2, OR6A2, MYF5, CFAP20DC, RAPGEFL1
